# delta-catenin binding

Organism: Mus musculus
Source: Gene Ontology annotations
Aspect: molecular function
Evidence codes: IDA direct assay; IEA electronic annotation; IPI physical interaction; ISO sequence orthology; ISS sequence or structural similarity

Binding to the delta subunit of the catenin complex.

Genes annotated directly (9):
- Abl1 (Abl proto-oncogene 1, non-receptor tyrosine kinase): enables, ISO; IEA
- Plekha7 (pleckstrin homology domain containing A7): enables, ISS; ISO
- Cdh26 (cadherin-like 26): enables, ISS; IEA; ISO
- Ptprt (protein tyrosine phosphatase receptor type T): enables, IPI with Ctnnd1 (has input Ctnnd1) PMID:16973135; IEA; ISO
- Ccdc85b (coiled-coil domain containing 85B): enables, IEA; ISO
- Plpp3 (phospholipid phosphatase 3): enables, IEA; ISO
- Dact2 (dishevelled-binding antagonist of beta-catenin 2): enables, IDA PMID:21718540
- Dact1 (dishevelled-binding antagonist of beta-catenin 1): enables, IDA PMID:21718540
- Dact3 (dishevelled-binding antagonist of beta-catenin 3): enables, IDA PMID:21718540

Genes annotated directly: enables, ISO (4):
Cdh24, Ctnnb1, Cttn, Ptprj

Identifier: GO:0070097
Parent terms: is a protein binding
